GO term: translational frameshifting
Species: Candida tropicalis MYA-3404
Database: Gene Ontology annotations
Description: A mechanism whereby different proteins may result from a single mRNA molecule, due to a change in the parsing of three nucleotides per codon relative to an initiating AUG codon.
Identifier: GO:0006452
Parent terms: is a translational elongation
Aspect: biological process
Evidence codes: IEA electronic annotation

Genes annotated directly (2):
- ANB1 (translation elongation factor eIF-5A): acts upstream of or within, IEA
- CTRG_06245 (eukaryotic translation initiation factor 5A): acts upstream of or within, IEA
